Tissue kallikrein (KLK2)
Therapeutic Target Database, clinical trial target

Gene: KLK2
Synonyms: hGK-1; Tissue kallikrein-2; Kallikrein-2; Glandular kallikrein-1
Class: Peptidase
EC number: EC 3.4.21.35
Function: Glandular kallikreins cleave Met-Lys and Arg-Ser bonds in kininogen to release Lys-bradykinin.

Drugs by highest clinical status
Phase 2/3: Avoralstat (inhibitor)
Phase 2: VDA-1102
Phase 1: JNJ-75229414; JNJ-69086420; JNJ-78278343
Discontinued in Phase 2: Dermolastin (inhibitor)
Investigative: DM-107 (inhibitor); hK2p01 derivative KLK2 inhibitor (inhibitor)
